Organism: Homo sapiens
Source: Probes & Drugs

Targets (4):
- CLK1 (CDC like kinase 1): biochemical pActivity 8.77; cellular pActivity 6.6
- CLK2 (CDC like kinase 2): biochemical pActivity 6.84
- CLK4 (CDC like kinase 4): biochemical pActivity 7.87
- DYRK1A (dual specificity tyrosine phosphorylation regulated kinase 1A): biochemical pActivity 6.72

Compound: CLK1-IN-2
